Organism: Homo sapiens
Source: miEAA, miRTarBase mature

microRNAs (24):
hsa-miR-4495, hsa-miR-7161-5p, hsa-miR-3134, hsa-miR-33a-5p, hsa-miR-548t-3p, hsa-miR-548as-3p, hsa-miR-548u, hsa-miR-548aa, hsa-miR-3662, hsa-miR-4764-3p, hsa-miR-586, hsa-miR-548at-3p, hsa-miR-6750-3p, hsa-miR-1246, hsa-miR-4662b, hsa-miR-4647, hsa-miR-548ay-3p, hsa-miR-548ap-3p, hsa-miR-8087, hsa-miR-4698, hsa-miR-4426, hsa-miR-6807-5p, hsa-miR-5700, hsa-miR-33b-5p

microRNA set: ARHGAP15
